Organism: Rattus norvegicus
Source: Gene Ontology annotations
Aspect: biological process
Evidence codes: IDA direct assay; ISS sequence or structural similarity

Genes annotated directly (4):
- Tollip (toll interacting protein): involved in, ISS
- Epha7 (Eph receptor A7): involved in, IDA PMID:9883737
- Tnk2 (tyrosine kinase, non-receptor, 2): involved in, ISS
- Limd1 (LIM domain containing 1): involved in, ISS

Further genes annotated to more specific terms (120):
Insrr Rbks Gck Fgfr1 Akt1 Map3k12 Limk1 Hck Flt4 Mak Epm2a Pomk Mos Brsk1 Ros1 Nuak2 Prkaa1 Dgkb Dgkz Galk2 Gnptg Tkfc Mapk15 Mink1 Syk
Pck1 Mark1 Fcsk Fer Prkcd Wnk1 Brsk2 Stk10 Map3k20 Pdk1 Fggy Cdk10 Dapk3 Flt1 Cdc42bpb Gsk3b Nek7 Gnptab Pdk2 Stk24 Plk2 Camk2b Prkaca Dyrk3 Cdk5
Mapk6 Dyrk1a Mark2 Ywhaz Dgkd Pick1 Pink1 Dgkq Dgkh Eef2k Hk1 Ulk3 Snrk Prrt1 Eif2ak1 Igf1r Cdk1 Thy1 Ntrk2 Cilk1 Glyctk Rps6kb1 Gas6 Camk2d Wnk4
Stk39 Prkacb Mapk8 Mark3 Ilf3 Pkn2 Ntrk1 Prkd1 Hk2 Erbb4 Ppp3cb Kdr Dgka Efemp1 Stk17b Hkdc1 Csf1r Ddr1 Map4k3 Map3k7 Dgki Agk Src Cdc42bpa Fgfr4
Dgke Eif2ak4 Acvr1c Csnk1d Mast1 Jak2 Fgr Stk11 Uhmk1 Pdgfb Nek6 Pfkfb1 Camkk2 Tesk2 Sik1 Grm5 Mapk1 Plk1 Dgkg Galk1

GO term: phosphorylation
The process of introducing a phosphate group into a molecule, usually with the formation of a phosphoric ester, a phosphoric anhydride or a phosphoric amide.
Identifier: GO:0016310
Parent terms: is a phosphate-containing compound metabolic process
Child terms with annotated genes: protein phosphorylation (95); lipid phosphorylation (10); carbohydrate phosphorylation (15)
